Organism: Homo sapiens
Source: Orphanet rare diseases and associated genes

Associated genes (1):
- RS1 (retinoschisin 1): disease-causing germline mutation(s)

Disease: X-linked retinoschisis
A rare disorder involving multiple structure of the eye characterized by reduced visual acuity in males due to juvenile macular degeneration. Clinical features such as vitreous hemorrhage, retinal detachment, and neovascular glaucoma can be observed in advanced stages.
Identifier: ORPHA:792
Parent terms: is a Congenital malformation of the eye with glaucoma as a major feature; is a Syndromic genetic cataract; is a Rare genetic isolated progressive predominantly macular disorder; is a Rare isolated non-progressive generalized retinal disorder; is a Genetic congenital malformation of the eye with glaucoma as a major feature; is a Rare isolated progressive predominantly macular disorder; is a Syndromic cataract
